microRNA set: mir-34
Species: Rattus norvegicus
Database: miEAA, miRBase Family precursor

microRNAs (3):
- rno-mir-34a
- rno-mir-34b
- rno-mir-34c
